microRNA set: TMPRSS3
Species: Homo sapiens
Database: miEAA, miRTarBase mature

microRNAs (2):
- hsa-miR-218-5p
- hsa-miR-204-5p
